Organism: Rattus norvegicus
Source: Rat Genome Database disease ontology annotations
Evidence codes: ISO sequence orthology; ISS sequence or structural similarity

Genes annotated directly (1):
- Slc6a5 (solute carrier family 6 member 5): ISO from OMIM; ISO from ClinVar PMID:14622583; ISS from MouseDO

Disease: hyperekplexia 3
A hyperekplexia that has material basis in homozygous or compound heterozygous mutation in the SLC6A5 gene on chromosome 11p15.
Identifier: DOID:0060698
Synonyms: HKPX3; SLC6A5-related condition
Parent terms: is a autosomal dominant disease; is a autosomal recessive disease; is a hyperekplexia
